Organism: Mus musculus
Source: Gene Ontology annotations
Aspect: biological process
Evidence codes: IBA biological aspect of ancestor; IDA direct assay; IEA electronic annotation; IEP expression pattern; IGI genetic interaction; IMP mutant phenotype

Genes annotated directly (16):
- Brinp1 (bone morphogenic protein/retinoic acid inducible neural specific 1): involved in, IBA
- Lmx1a (LIM homeobox transcription factor 1 alpha): acts upstream of or within, IMP (occurs in midbrain) PMID:17670789 | involved in, IEA
- Smo (smoothened, frizzled class receptor): acts upstream of or within, IMP (occurs in rhombomere 1 floor plate; results in acquisition of features of dopaminergic neuron) PMID:16571630; IMP (occurs in rhombomere 1 floor plate; results in acquisition of features of serotonergic neuron) PMID:16571630; IMP (occurs in rhombomere 3 lateral wall; results in acquisition of features of CNS neuron (sensu Vertebrata)) PMID:16571630; IMP (occurs in midbrain floor plate; results in acquisition of features of dopaminergic neuron) PMID:16571630; 2 more
- Cacna1a (calcium channel, voltage-dependent, P/Q type, alpha 1A subunit): acts upstream of or within, IMP (occurs in locus coeruleus; results in acquisition of features of CNS neuron (sensu Vertebrata)) PMID:6945603; IMP (occurs in locus coeruleus; results in acquisition of features of noradrenergic cell) PMID:6945603
- Nkx6-1 (NK6 homeobox 1): acts upstream of or within, IMP (occurs in midbrain) PMID:19592574
- Brinp2 (bone morphogenic protein/retinoic acid inducible neural-specific 2): involved in, IDA PMID:20025061; IBA
- Bcl11b (B cell leukemia/lymphoma 11B): acts upstream of or within, IGI with Nr4a2 (results in acquisition of features of neuron) PMID:18215621
- Brinp3 (bone morphogenetic protein/retinoic acid inducible neural specific 3): involved in, IDA PMID:20025061; IBA
- Pou4f1 (POU domain, class 4, transcription factor 1): acts upstream of or within, IMP (occurs in trigeminal ganglion; results in acquisition of features of CNS neuron (sensu Vertebrata)) PMID:8876243; IMP (occurs in inferior olivary nucleus; results in acquisition of features of CNS neuron (sensu Vertebrata)) PMID:8876243; IMP (occurs in habenula; results in acquisition of features of CNS neuron (sensu Vertebrata)) PMID:8876243; IMP (occurs in red nucleus; results in acquisition of features of CNS neuron (sensu Vertebrata)) PMID:8876243; 4 more
- Nr4a2 (nuclear receptor subfamily 4, group A, member 2): acts upstream of or within, IMP (occurs in midbrain; results in acquisition of features of dopaminergic neuron) PMID:11113533 | involved in, IBA
- Mnx1 (motor neuron and pancreas homeobox 1): acts upstream of or within, IMP PMID:10482234
- Sox5 (SRY (sex determining region Y)-box 5): acts upstream of or within, IGI with Bcl11b (results in acquisition of features of neuron) PMID:18215621
- Hoxa1 (homeobox A1): acts upstream of or within, IMP (occurs in rhombomere 3; results in acquisition of features of CNS neuron (sensu Vertebrata)) PMID:9806922
- Lmx1b (LIM homeobox transcription factor 1 beta): involved in, IEA
- Spock1 (sparc/osteonectin, cwcv and kazal-like domains proteoglycan 1): involved in, IEP PMID:10640720
- Tulp3 (TUB like protein 3): acts upstream of or within, IMP PMID:19286674

Further genes annotated to more specific terms (249):
Abt1, Adarb1, Adat2, Adat3, Agbl4, Agtpbp1, Akt1, Arhgap35, Arhgap36, Arhgef28, Arx, Ascl1, Atf5, Atg7, Atp2b2, Atp7a, Atxn2, B4galt5, B4galt6, Bhlhe22, Bloc1s2, Bmp2, Btg2, Caps2, Cbln1,
Ccdc134, Cdh11, Cdk5, Celf1, Cend1, Chd5, Chrnb2, Cln8, Cntn2, Crk, Crkl, Csf1r, Csnk1d, Ctnnb1, D130043K22Rik, D16Ertd472e, Dbx1, Dcc, Dclk1, Dclk2, Dcx, Dicer1, Disc1, Dll4, Dlx1,
Dlx2, Dlx5, Dmrt3, Draxin, Drd1, Drd2, Dvl3, Dync2h1, Elavl4, Emx1, Eomes, Epha4, Ephb1, Ephb2, Ephb3, Erbb4, Faim2, Fbxo45, Fezf2, Fgf2, Fgf8, Fgfr1, Fgfr2, Foxg1, Foxn4,
Foxp2, Gabrb1, Gata2, Gba1, Gba2, Gbx1, Gbx2, Gdf7, Gdpd5, Gigyf2, Gli2, Gli3, Gnaq, Grcc10, Grid2, Gsx1, Gsx2, Herc1, Hoxc10, Hoxd10, Hprt1, Id4, Ift172, Ighmbp2, Igsf3,
Ikzf1, Inhba, Isl1, Isl2, Kcnq2, Kifbp, Kndc1, L1cam, Lbx1, Ldb1, Lep, Lhx1, Lhx3, Lhx4, Lhx5, Lhx6, Lhx8, Lingo1, Lmo4, Lonrf2, Lypd6, Map2, Mir141, Mir17, Mir18,
Mir19a, Mir19b-1, Mir200a, Mir200b, Mir200c, Mir20a, Mir376a, Mir429, Mir9-1, Mir9-2, Mir9-3, Mir92-1, Mycbp2, Nanos1, Nav2, Ndel1, Ndnf, Neurod1, Neurod4, Neurog2, Nfe2l1, Nfib, Nfix, Nhlh2, Nin,
Nkx2-1, Nkx2-2, Nova2, Npy, Nr2e1, Nrp1, Nrp2, Nrxn1, Ntrk2, Ogdh, Olig2, Olig3, Ophn1, Otp, Pafah1b1, Pals1, Pax3, Pax6, Pax7, Pex5, Phox2a, Phox2b, Plxna1, Plxna3, Plxna4,
Pou3f4, Prdm8, Prkca, Prox1, Psap, Psen1, Ptch1, Pten, Ptf1a, Ptk2, Rac1, Rac3, Rapgef2, Robo1, Robo2, Rora, Rorb, Ryk, Sall1, Sall3, Samd4b, Scn1b, Scyl1, Scyl2, Scyl3,
Sema3a, Sema3e, Sertm2, Shank3, Shh, Sin3a, Skor2, Slc25a46, Slc4a10, Slit2, Sox1, Sox2, Spast, Spg11, Sptbn4, Szt2, Tal1, Taok1, Tbr1, Tbx20, Tctn1, Tfap2a, Tfap2c, Tox, Tsku,
Ttc21b, Ttc36, Ttll1, Tuba1a, Ubb, Ulk1, Ulk4, Unc5d, Uncx, Uqcrq, Wdr47, Wnt1, Wnt2, Wnt3, Wnt3a, Wnt4, Wnt5a, Wnt7a, Wnt9b, Zc4h2, Zeb2, Zfp335, Zmiz1, Zswim6

GO term: central nervous system neuron differentiation
The process in which a relatively unspecialized cell acquires specialized features of a neuron whose cell body resides in the central nervous system.
Identifier: GO:0021953
Parent terms: is a neuron differentiation; part of central nervous system development
Child terms with annotated genes: ventral spinal cord interneuron differentiation (11); spinal cord motor neuron differentiation (43); spinal cord association neuron differentiation (13); commissural neuron differentiation in spinal cord (1); cerebellar Purkinje cell differentiation (18); cerebellar granule cell differentiation (13); pyramidal neuron differentiation (21); forebrain neuron differentiation (79); olfactory bulb interneuron differentiation (24); central nervous system neuron development (113); amacrine cell differentiation (6); retrotrapezoid nucleus neuron differentiation (1); midbrain dopaminergic neuron differentiation (11)
